microRNA set: G protein-coupled ADP receptor activity (GO:0001621)
Species: Homo sapiens
Database: miEAA, GO Annotations indirect mature

microRNAs (36):
- hsa-miR-1269a
- hsa-miR-1269b
- hsa-miR-1288-3p
- hsa-miR-1290
- hsa-miR-153-3p
- hsa-miR-19a-5p
- hsa-miR-19b-1-5p
- hsa-miR-19b-2-5p
- hsa-miR-26b-5p
- hsa-miR-3120-5p
- hsa-miR-3167
- hsa-miR-329-5p
- hsa-miR-3617-5p
- hsa-miR-3680-3p
- hsa-miR-4457
- hsa-miR-448
- hsa-miR-4484
- hsa-miR-450b-5p
- hsa-miR-4515
- hsa-miR-4666a-5p
- hsa-miR-4731-3p
- hsa-miR-4740-5p
- hsa-miR-4801
- hsa-miR-507
- hsa-miR-548an
- hsa-miR-557
- hsa-miR-5689
- hsa-miR-600
- hsa-miR-603
- hsa-miR-624-3p
- hsa-miR-641
- hsa-miR-6760-3p
- hsa-miR-6768-3p
- hsa-miR-8485
- hsa-miR-876-5p
- hsa-miR-95-5p
